Organism: Escherichia coli K-12
Source: Gene Ontology annotations
Aspect: molecular function
Evidence codes: IBA biological aspect of ancestor; IDA direct assay; IEA electronic annotation

Genes annotated directly (1):
- uxaB: enables, IDA PMID:4402917; IEA; IBA

GO term: tagaturonate reductase activity
Catalysis of the reaction: D-altronate + NAD+ = D-tagaturonate + H+ + NADH.
Identifier: GO:0009026
Parent terms: is a oxidoreductase activity, acting on the CH-OH group of donors, NAD or NADP as acceptor
